# DMRT2 (doublesex and mab-3 related transcription factor 2)

Organism: Homo sapiens
Source: ChIP-Atlas target genes
Method: ChIP-seq peaks within 1 kb of the transcription start site, averaged over public experiments; at most 1,000 genes are listed

Genes ranked by mean peak score (1):
CYP4F11
